Organism: Homo sapiens
Source: Enrichr library PFOCR Pathways 2023
Set type: genes read from a pathway figure of a published paper
Resource: https://pfocr.wikipathways.org/

Genes (41):
ACAT1, ACTR3, ACY1, ALDOB, BPNT1, BSG, CCT2, COX4I1, CYC1, ENO1, ENO1B, FBP1, GDA, GDI2, GNAS, GOT1, HSPB1, LGMN, MDH1, MDH2, MEP1A, MGST3, MIF, MT-CYB, NUMB,
PDHB, PDIA3, PPP2R2A, PRDX2, RARA, RPLP0, RPSA, SERP1, SLC34A1, SNCA, ST13, STAT3, STOML2, SUMO3, TAP1, TUBB3

Gene list: PMC6073502 F4a
Study: PMC6073502
